# Left Middle Cerebral Artery Infarction

Organism: Homo sapiens
Source: DisGeNET, curated associations
Class: Disease or Syndrome

Associated genes (34):
- ADORA1 (adenosine A1 receptor): score 0.30; CTD; 1 papers
- ALOX5 (arachidonate 5-lipoxygenase): score 0.30; CTD; 1 papers
- ATF3 (activating transcription factor 3): score 0.30; CTD; 1 papers
- C3 (complement C3): score 0.30; CTD; 1 papers
- SERPINH1 (serpin family H member 1): score 0.30; CTD; 1 papers
- EDN1 (endothelin 1): score 0.30; CTD; 1 papers
- FOS (Fos proto-oncogene, AP-1 transcription factor subunit): score 0.30; CTD; 1 papers
- GABRA6 (gamma-aminobutyric acid type A receptor subunit alpha6): score 0.30; CTD; 1 papers
- CXCL2 (C-X-C motif chemokine ligand 2): score 0.30; CTD; 1 papers
- HSPD1 (heat shock protein family D (Hsp60) member 1): score 0.30; CTD; 1 papers
- ICAM1 (intercellular adhesion molecule 1): score 0.30; CTD; 1 papers
- IGF1 (insulin like growth factor 1): score 0.30; CTD; 1 papers
- IL1B (interleukin 1 beta): score 0.30; CTD; 1 papers
- IL6 (interleukin 6): score 0.30; CTD; 3 papers
- IL6ST (interleukin 6 cytokine family signal transducer): score 0.30; CTD; 1 papers
- CXCR2 (C-X-C motif chemokine receptor 2): score 0.30; CTD; 1 papers
- IL11 (interleukin 11): score 0.30; CTD; 1 papers
- JUNB (JunB proto-oncogene, AP-1 transcription factor subunit): score 0.30; CTD; 1 papers
- MMP9 (matrix metallopeptidase 9): score 0.30; CTD; 1 papers
- NGF (nerve growth factor): score 0.30; CTD; 1 papers
- PLAT (plasminogen activator, tissue type): score 0.30; CTD; 4 papers
- PLAU (plasminogen activator, urokinase): score 0.30; CTD; 3 papers
- PLD1 (phospholipase D1): score 0.30; CTD; 1 papers
- S100A5 (S100 calcium binding protein A5): score 0.30; CTD; 1 papers
- CCL2 (C-C motif chemokine ligand 2): score 0.30; CTD; 3 papers
- CCL7 (C-C motif chemokine ligand 7): score 0.30; CTD; 1 papers
- SOD2 (superoxide dismutase 2): score 0.30; CTD; 1 papers
- STAT3 (signal transducer and activator of transcription 3): score 0.30; CTD; 1 papers
- TNFAIP6 (TNF alpha induced protein 6): score 0.30; CTD; 1 papers
- XDH (xanthine dehydrogenase): score 0.30; CTD; 1 papers
- FGF21 (fibroblast growth factor 21): score 0.30; CTD; 1 papers
- IL22 (interleukin 22): score 0.30; CTD; 1 papers
- SMOX (spermine oxidase): score 0.30; CTD; 1 papers
- SPHK2 (sphingosine kinase 2): score 0.30; CTD; 1 papers

UMLS: C0751846
